Gene set: CBC171 (AGAP3)
Species: Homo sapiens
Database: Harmonizome dataset NURSA Protein Complexes
Set type: protein complex
Association: protein-protein complex associations by identification of protein in complex recovered using IP-MS
Measurement: protein complex by immuno-precipitation followed by mass spectrometry

Genes (174):
ACTB ACTC1 ACTL6A ALYREF BCAS2 BHLHE40 BYSL CCT2 CCT3 CD2BP2 CDC5L CDK9 CHD8 CHERP CNOT1 CNOT2 CRBN DCD DDB1 DDIT4 DDX17 DDX19A DDX23 DDX39A DDX3X
DDX46 DDX47 DDX5 DDX52 DDX56 DHX15 DKC1 DLD DSP ECT2 EEF1A1 EEF1A2 EFTUD2 EIF2S1 EIF2S2 EIF2S3 EIF4A2 EIF4A3 EIF5B ELOA ERCC2 ETS2 EWSR1 FIP1L1 FNBP4
FUS GTF2H2B GTF2H4 GTF2I GTF3C1 GTF3C5 GTSE1 HCFC1 HDAC1 HDLBP HEATR1 HLTF HNRNPA1 HNRNPA2B1 HNRNPD HNRNPH2 HNRNPK HNRNPR HNRNPU HSP90AA1 HSPA1B HSPA5 HSPA8 HSPB1 HSPD1
KIF18B KIF23 KIF2C KIFC1 KIFC2 KLF16 KY MAP2K7 MATR3 MDC1 MED30 MKI67 NAT10 NOLC1 NONO NOP56 NOP9 NR2F6 NUMA1 PARP1 PCBP1 PCBP2 PCMTD1 PHGDH POLDIP3
POLR1A POLR1B POLR1C POLR1E POLR1F POLR1G POLR2E PRC1 PRPF19 PRPF3 PRPF31 PRPF40A PRPF8 PSMA5 PSPC1 PTBP1 PTBP2 PWP2 QKI RACGAP1 RAVER1 RBBP4 RBM25 RBM39 RFC1
RFC2 RFC3 RFC4 RFC5 RIF1 RPRD2 RRM2 RUVBL1 RUVBL2 RXRB SART1 SCAF8 SEPTIN2 SF3B3 SFPQ SMARCA5 SNRNP200 SNRNP40 SNRPB2 SYMPK SYNCRIP TAF10 TAF5L TAF9 TBL1XR1
TBL3 TCOF1 TOP1 TOP2A TOP2B TPX2 TRIP13 TTK TUBA1B TUBA3E TUBB TUBB3 TUBB4B TUBB6 U2AF1 UBTF USP39 WDR36 WIZ XPO1 XRCC1 XRCC5 XRCC6 ZNF148
